Organism: Rattus norvegicus
Source: Reactome, Enrichment Map gene sets
Note: members projected from human orthologs

Genes (64):
A2m, Abca1, Abcg1, Alb, Amn, Angptl3, Angptl4, Angptl8, Ap2a1, Ap2a2, Ap2b1, Ap2m1, Ap2s1, Apoa1, Apoa2, Apoa4, Apoa5, Apob, Apobr, Apoc1, Apoc2, Apoc3, Apoc4, Apoe, Bmp1,
Clta, Cltc, Cubn, Furin, Gpihbp1, Hdlbp, Lcat, Ldlr, Ldlrap1, Lipa, Lipc, Lipg, Lmf1, Lmf2, Lpl, Mttp, Mylip, Nceh1, Npc1, Npc2, Nr1h2, Nr1h3, P4hb, Pcsk5, Pcsk6,
Pcsk9, Pltp, Prkaca, Prkacb, Rps27a, Sar1b, Scarb1, Soat1, Soat2, Ubb, Ubbl1, Ubc, Vldlr, Zdhhc8

Pathway: Lipoprotein metabolism
Identifier: 10184703
